GeneRIF Biological Term Annotations
Organism: Homo sapiens
Source: Harmonizome
Statements describing functions of genes distilled from biomedical publications

scjd: APOE, APP, AQP4, DAB1, MAPT, PRNP
echo: CRP, MKI67, SELP, TP53
maligna: MLANA, MMP2, MMP9
mir29s: LAMC1, MIR29A, MIR29B1, MIR29C
s28: RPS6KA5, SST
mcia: APOE, ESR1, ESR2
gyration: AMBP, ASPM
secad: AKT1, CDH1, MTOR
crescent: HIP1, NFASC, OLFML2A
py402h: CFH, GBA1
dystonic: DST, DYT13, HTT, TPI1
angiomotin: AMOT, AMOTL1, AMOTL2, MCAM, NF2, YAP1
tirofiban: CD55, COL17A1, ITGA2B
irtks: BAIAP2L1, EGFR, MDM2, SRC, TP53
munc13: RAB34, RIMS1, RIMS2, UNC13A, UNC13B
gliomatosis: IDH1, MAP2, MSH6
allopurinol: HLA-B, NEWENTRY
  A bicyclic structure comprising a pyrazole ring fused to a hydroxy-substituted pyrimidine ring. (Chemical Entities of Biological Interest Ontology, CHEBI_40279)
piv4: CXCL8, IL6
pi4ks: PI4KB, TRPV6
emp: MAEA, MAPK1
nystatin: CCL2, CXCL8
  A polyene macrolide antibiotic; part of the nystatin complex produced by several Streptococcus species. The keto-form of nystatin A1. (Chemical Entities of Biological Interest Ontology, CHEBI_7660)
snurportin: SNUPN, TPR, XPO1
pp1a: AR, PPP1CA, TP53BP2, WNT3A, WWTR1
sfkn: CX3CL1, CX3CR1, ICAM1
legionnaires: CTSB, HMGB1, PTGS2, TLR4, TLR5
a12: FCRL1, GPM6B, MAGEA12, PPARG, SLC6A4
xfe: ERCC4, KIF11
kin17: KIN, METTL22
peg1: DLK1, L1TD1, MEG3, MEST, PLAGL1
myelitis: APOA1, AQP4, CD27, ITGA2B, ITGB3
